Gene list: PMC6059400-pone.0197333.s017.docx-0-ABL1 ABL1
Species: Homo sapiens
Database: Enrichr library Rummagene kinases
Study: PMC6059400
Set type: gene sets mined from supplementary tables of open-access papers
Resource: https://rummagene.com/

Genes (14):
APC, CDH18, CTNNB1, EGFR, FGFR2, FUBP1, GNAQ, IDH1, KDR, MSH6, NRAS, SCN9A, SMO, TCHH
